Gene list: HP_ABNORMAL_THALAMIC_MRI_SIGNAL_INTENSITY
Species: Homo sapiens
Database: MSigDB 2026.2.Hs, Human Phenotype Ontology
Description: Abnormal thalamic MRI signal intensity. A deviation from normal signal on magnetic resonance imaging (MRI) of the thalamus. [https://orcid.org/0000-0002-0736-9199]
Exact source: HP:0012696

Members (28):
- IARS2 (isoleucyl-tRNA synthetase 2, mitochondrial)
- FTL (ferritin light chain)
- PDGFB (platelet derived growth factor subunit B)
- PTCD3 (pentatricopeptide repeat domain 3)
- GTPBP3 (GTP binding protein 3, mitochondrial)
- COX10 (cytochrome c oxidase assembly factor heme A:farnesyltransferase COX10)
- BORCS8 (BLOC-1 related complex subunit 8)
- TERT (telomerase reverse transcriptase)
- HEXB (hexosaminidase subunit beta)
- SMARCE1 (SWI/SNF related BAF chromatin remodeling complex subunit E1)
- PIK3CA (phosphatidylinositol-4,5-bisphosphate 3-kinase catalytic subunit alpha)
- SMARCB1 (SWI/SNF related BAF chromatin remodeling complex subunit B1)
- GFAP (glial fibrillary acidic protein)
- POLG (DNA polymerase gamma, catalytic subunit)
- MTRFR (mitochondrial translation release factor in rescue)
- TRAF7 (TNF receptor associated factor 7)
- BAP1 (BRCA1 associated deubiquitinase 1)
- CLN8 (CLN8 transmembrane ER and ERGIC protein)
- TREM2 (triggering receptor expressed on myeloid cells 2)
- DNM1L (dynamin 1L)
- SMO (smoothened, frizzled class receptor)
- SUFU (SUFU negative regulator of hedgehog signaling)
- NF2 (NF2, moesin-ezrin-radixin like (MERLIN) tumor suppressor)
- SCP2 (sterol carrier protein 2)
- CP (ceruloplasmin)
- MFF (mitochondrial fission factor)
- TWNK (twinkle mtDNA helicase)
- AKT1 (AKT serine/threonine kinase 1)
